STAT
Homo sapiens, Harmonizome dataset MotifMap Predicted Transcription Factor Targets

sterol O-acyltransferase 1. The protein encoded by this gene belongs to the acyltransferase family. It is located in the endoplasmic reticulum, and catalyzes the formation of fatty acid-cholesterol esters. This gene has been implicated in the formation of beta-amyloid and atherosclerotic plaques by controlling the equilibrium between free cholesterol and cytoplasmic cholesteryl esters. Alternatively spliced transcript variants have been found for this gene. [provided by RefSeq, Nov 2011] (NCBI Entrez Gene Database, 6646)

Set type: transcription factor
Association: target gene-transcription factor associations predicted using known transcription factor binding site motifs
Measurement: association by computational motif search

Genes (4):
- NUMA1 (nuclear mitotic apparatus protein 1)
- RGP1 (RGP1 partner of RAB6A GEF complex)
- ST7 (suppression of tumorigenicity 7)
- SLC25A4 (solute carrier family 25 member 4)
